ATR (ATR checkpoint kinase)
Homo sapiens, KEA3, ARCHS4.coexp library

Content: genes co-expressed with the kinase across public RNA-seq samples

Co-expressed genes (300):
UHRF2, SMG1, SYNE2, PLCG2, RIF1, NOTCH2, FANCI, ACAP2, OSBPL8, TPR, RBM12B, SLC38A2, EIF2AK2, OGT, SF3B1, MKLN1, SETD2, NUP160, TAF1D, MED13L, LTN1, SMG1P3, CHD1, RBM12, STAG1,
ARHGEF12, BIRC6, FRK, PPP6R3, RANBP2, TTF2, URI1, ATP13A3, OTULIN, KTN1, MDN1, AQR, TNPO1, MON2, IPO7, ZFP91, RBL1, RBM26, CANX, TRIO, TRPM7, DNAJC13, LARP4, SKIC3, RAPGEF6,
PCF11, PTBP3, WDR36, SLK, RNF213, PMS2, DIS3, USP9YP19, SPCS3, PRKAA1, RBM15, ROCK2, DHX9, PPP1R15B, TOPBP1, CCDC14, DOCK10, BLTP1, BLTP2, LRBA, HECTD1, AGPS, SFPQ, NUP205, SP1,
MYCBP2, OR2AD1P, CREBZF, PCNX1, RPAP2, SLC38A1, VPS13A, UTRN, USP34, PDE4D, AHR, DYNC1H1, CHML, ERCC6, U2SURP, SYNE1, NUP50, UBR5, NSD1, ERBIN, SMCHD1, ALMS1, ZC3H11A, IDE, SELENOI,
MTR, TASOR2, MCM8, LRRC37A4P, NUP153, ASCC3, KMT2C, AHNAK, HELZ, ABCE1, UHMK1, MED13, ATP11B, JMJD1C, SMAD2, NOC3L, H2BC5, ACTR2, VPS13C, NR2C2, TIGD1, RNF169, TPP2, RALGAPA1, ZMYM4,
EEIG2, SMC4, DST, KANSL1, MAP3K2, IQGAP1, PANK3, IARS1, IPO5, TCERG1, USP24, PDE7A, ANKRD17, SMG1P1, B4GALNT2, ACACA, NIN, SACK1A, DNAJC10, LARS1, SUZ12, CEP192, ZNF507, ARID1B, ITPR2,
PKN2, TCF20, DENND4A, MAP3K1, OPA1, AHCTF1, KRR1, UGGT1, ECT2, ATAD2, AGFG1, XRN1, PRR14L, MPHOSPH9, CKAP5, FRYL, WDFY3, QSER1, TRIP12, SLC4A7, ATP9B, BRWD1, VPS13B, PIK3C2A, SF3B3,
GCN1, POLR1A, DGKH, MBNL1, URB1, HSPA8, ZFP62, UTP20, SFT2D2, SACS, PTPN11, HNRNPU, FAM111A, ZBTB37, PARP4, EDEM3, TASOR, POLQ, KMT2A, WAPL, WDR74, CDK12, FAM120A, PTAR1, MTAP,
UBE3C, TMPO, DLG1, NF1, KNTC1, KIF4CP, NUFIP2, LNPEP, PUS7L, PDCD11, PHF3, CD46, SRSF1, SETX, HERC1, ASPM, ELK4, NFAT5, THADA, PLLP, MDM4, NUP155, UBR2, ESYT2, DDX21,
ARFGEF2, TAF1, XPOT, RIMBP3C, USP15, PRKDC, GOLGB1, NRSN1, DICER1, STT3B, BTAF1, PIK3R4, GVINP1, CNOT1, MIPOL1, WDR3, RIC1, SYNCRIP, MYSM1, ZNF614, XPO1, MGA, RLIM, SCAF8, CPD,
SPG11, IPO8, FUBP1, DMXL2, ZNF207, BLOC1S6, MACF1, BCLAF1, RICTOR, CPS1, CEP350, ATM, DDX17, ATL3, FAM111B, ZDHHC20, PPEF2, HERC2, ICE1, TRRAP, DOCK11, MTOR, MORC4, UBR4, UBR1,
EIF4B, DENND4C, LRPPRC, NIPBL, ECPAS, ASH1L, ARFGEF1, SNX13, HEATR1, PSME4, PCM1, HUWE1, SHPRH, CPSF2, REV3L, CEP120, CLTC, G3BP1, SCAF11, VPS13D, DMXL1, PDS5A, ANAPC1, TAOK1, EPRS1
